Organism: Candida parapsilosis CDC317
Source: Gene Ontology annotations
Aspect: molecular function
Evidence codes: IEA electronic annotation

Genes annotated directly: enables, IEA (10):
PAN1, BNI1, CPAR2_104330, ABP1, BNR1, CPAR2_400520, CPAR2_602860, PFY1, COF1, SLA2

Further genes annotated to more specific terms (11):
- ARC15 (Arc15p)
- ARC40 (Arc40p)
- ARC18 (Arc18p)
- ARP3 (actin-related protein 3)
- ARP2 (actin-related protein 2)
- ARC35 (Arc35p)
- WAL1 (actin-binding protein)
- MYO5 (myosin 5)
- CPAR2_802120 (uncharacterized protein)
- ARC19 (Arc19p)
- TPM2 (tropomyosin)

GO term: actin binding
Binding to monomeric or multimeric forms of actin, including actin filaments.
Identifier: GO:0003779
Parent terms: is a cytoskeletal protein binding
Child terms with annotated genes: actin monomer binding (2); actin filament binding (11)
